Phosphonothreonine
Homo sapiens, Harmonizome dataset DrugBank Drug Targets

Link: http://www.drugbank.ca/drugs/DB02482
Set type: drug
Association: protein-drug associations by manual literature curation
Measurement: association by literature curation

Genes (9):
PRKACA, S100A11, MAPK1, AURKA, PRKCQ, RHO, MAPK12, CDK7, PRKACB
